negative regulation of endocytosis
Danio rerio, Gene Ontology annotations

Any process that stops, prevents, or reduces the frequency, rate or extent of endocytosis.

Identifier: GO:0045806
Synonyms: down regulation of endocytosis; down-regulation of endocytosis; downregulation of endocytosis
Parent terms: is a regulation of endocytosis; is a negative regulation of transport; is a negative regulation of cellular component organization
Regulates: negatively regulates endocytosis
Child terms with annotated genes: negative regulation of receptor-mediated endocytosis (4); negative regulation of caveolin-mediated endocytosis (1)
Aspect: biological process
Evidence codes: IBA biological aspect of ancestor

Genes annotated directly (1):
- rubcn (rubicon autophagy regulator): involved in, IBA

Further genes annotated to more specific terms (4):
ankrd13b, ankrd13a, ankrd13d, unc119a1
